# decreased circulating leucine level

Organism: Rattus norvegicus
Source: Rat Genome Database, Mammalian Phenotype annotations

reduction in the amount per unit of blood of leucine, 2-amino-4-methylpentanoic acid, an essential branched-chain alpha-amino acid that is used in the biosynthesis of proteins

Genes whose perturbation gives this phenotype (1):
- Bckdk (branched chain ketoacid dehydrogenase kinase): PMID:27472223

Identifier: MP:0030751
Synonyms: hypoleucinaemia; hypoleucinemia; reduced circulating leucine level
Parent terms: is a decreased circulating amino acid level; is a decreased leucine level; is a abnormal circulating leucine level
